Set: PMC10293251-41408 2023 876 MOESM1 ESM.docx-2-ABL1 ABL1
Species: Homo sapiens
Database: Enrichr library Rummagene kinases
Study: PMC10293251
Set type: gene sets mined from supplementary tables of open-access papers
Resource: https://rummagene.com/

Genes (29):
ARID1A BCL11B BIRC3 CCND1 CIC CREB3L2 DEK EP300 ETV5 FGFR2 FSTL3 HIP1 HOXA9 JAK2 LCP1 MLLT6 MYH11 NFKB2 NTRK3 PAX3 PDGFB PML PTK7 RHOH SEC31A
SRSF3 TAF15 TFE3 TOP1
